Set: TG(22:1(13Z)/18:3(9Z,12Z,15Z)/24:1(15Z))
Species: Homo sapiens
Database: Harmonizome dataset HMDB Metabolites of Enzymes
Link: http://www.hmdb.ca/metabolites/HMDB51800
Set type: metabolite
Association: protein-metabolite associations by manual literature curation
Measurement: association by literature curation

Genes (34):
LIPF, CETP, APOB, SLC27A1, LIPA, MGLL, CEL, APOC3, LIPC, CPT1A, CPT2, MTTP, PNLIPRP1, LIPE, MOGAT1, APOA1, LPL, CES1, CPT1B, APOE, CD36, PLB1, P4HB, DGAT2, PNPLA3,
APOA4, MOGAT2, DGAT1, PNPLA4, PNLIP, LIPG, APOA5, MOGAT3, PNLIPRP2
